# muc

Organism: Homo sapiens
Source: Harmonizome dataset GeneRIF Biological Term Annotations
Set type: biological term
Association: gene-biological term associations from literature-supported statements describing functions of genes
Measurement: association by literature curation

Genes (8):
MUC1 MUC19 MUC2 MUC3A MUC3B MUC4 MUC5AC MUC6
